TFIIIC-class transcription factor complex binding
Rattus norvegicus, Gene Ontology annotations

Binding to a general RNA polymerase III transcription factor belonging to the TFIIC complex, one of the factors involved in formation of the preinitiation complex (PIC) by RNA polymerase III.

Identifier: GO:0001156
Synonyms: TFIIIC-class transcription factor binding
Parent terms: is a RNA polymerase III general transcription initiation factor binding
Aspect: molecular function
Evidence codes: ISO sequence orthology

Genes annotated directly (1):
- Mtor (mechanistic target of rapamycin kinase): enables, ISO
